Relations of Homo sapiens KCTD13 in MSigDB transcription factor motif sets, through Pathway Commons

KCTD13 has its expression controlled by ELK1; GATA1; NRF1; TCF3.